# phosphopantothenate--cysteine ligase activity

Organism: Pseudomonas aeruginosa PAO1
Source: Gene Ontology annotations
Aspect: molecular function
Evidence codes: IEA electronic annotation; ISS sequence or structural similarity

Catalysis of the reaction: CTP + (R)-4'-phosphopantothenate + L-cysteine = CMP + diphosphate + (R)-4'-phosphopantothenoyl-L-cysteine. Cysteine can be replaced by some of its derivatives.

Genes annotated directly (1):
- coaC (bifunctional phosphopantothenoylcysteine decarboxylase/phosphopantothenate synthase): enables, IEA; ISS PMID:11278255

Identifier: GO:0004632
Synonyms: phosphopantothenate-cysteine ligase activity; phosphopantothenoylcysteine synthetase activity
Parent terms: is a acid-amino acid ligase activity
